Phenotype: abnormal involution of the mammary gland
Species: Mus musculus
Database: Mouse Genome Informatics, Mammalian Phenotype annotations of single-gene genotypes
Description: anomaly in the process during which mammary glands suspend milk protein production, the mammary alveolar structures collapse and secretory epithelial cells are lost
Identifier: MP:0006271
Parent terms: is a abnormal mammary gland development

Genes whose perturbation gives this phenotype (21):
- Aebp1 (AE binding protein 1): Aebp1<tm1Hsro>/Aebp1<tm1Hsro> PMID:17299101
- Afap1 (actin filament associated protein 1): Afap1<tm1.2Ycho>/Afap1<tm1.2Ycho> PMID:25043309
- Bcl2l11 (BCL2 like 11): Bcl2l11<tm1.1Ast>/Bcl2l11<tm1.1Ast> PMID:27044867
- Bmf (BCL2 modifying factor): Bmf<tm1.1Ast>/Bmf<tm1.1Ast> PMID:27044867
- Bsx (brain specific homeobox): Bsx<tm1Aoh>/Bsx<tm1Aoh> PMID:17485440; Bsx<tm2Aoh>/Bsx<tm2Aoh> PMID:17485440
- Ccne1 (cyclin E1): Ccne1<tm1Clur>/Ccne1<tm1Clur> PMID:18559482
- Cd44 (CD44 antigen): Cd44<tm2Kmz>/Cd44<tm2Kmz> PMID:11825873
- Erbb3 (erb-b2 receptor tyrosine kinase 3): Erbb3<tm1.1(ERBB3)Mul>/Erbb3<tm1.1(ERBB3)Mul> PMID:22665265
- Igfbp7 (insulin-like growth factor binding protein 7): Igfbp7<tm1.1Dds>/Igfbp7<tm1.1Dds> PMID:24505323
- Il6 (interleukin 6): Il6<tm1Kopf>/Il6<tm1Kopf> PMID:12456808
- Il6st (interleukin 6 signal transducer): Il6st<tm1Ard>/Il6st<tm1Ard> PMID:15292206
- Lbh (limb-bud and heart): Lbh<tm1.2Kbri>/Lbh<tm1.2Kbri> PMID:23495064
- Lif (leukemia inhibitory factor): Lif<tm1Stw>/Lif<tm1Stw> PMID:12810593
- Mfge8 (milk fat globule EGF and factor V/VIII domain containing): Mfge8<Gt(KST227)Byg>/Mfge8<Gt(KST227)Byg> PMID:16195353; Mfge8<tm1Osa>/Mfge8<tm1Osa> PMID:16275924
- Mrtfa (myocardin related transcription factor A): Mrtfa<tm1Swm>/Mrtfa<tm1Swm> PMID:16847333; Mrtfa<tm1Eno>/Mrtfa<tm1Eno> PMID:16847332
- Nos2 (nitric oxide synthase 2, inducible): Nos2<tm1Mrl>/Nos2<tm1Mrl> PMID:20345368
- Plg (plasminogen): Plg<tm1Jld>/Plg<tm1Jld> PMID:11003846
- Ptprf (protein tyrosine phosphatase receptor type F): Ptprf<tm1Wjh>/Ptprf<tm1Wjh> PMID:9245518
- Rln1 (relaxin 1): Rln1<tm1Wint>/Rln1<tm1Wint> PMID:9886856
- Timp3 (tissue inhibitor of metalloproteinase 3): Timp3<tm1Rkho>/Timp3<tm1Rkho> PMID:11560952
- Xdh (xanthine dehydrogenase): Xdh<tm1Mrc>/Xdh<+> PMID:12502743
